GO term: regulation of macroautophagy
Species: Sus scrofa
Database: Gene Ontology annotations
Description: Any process that modulates the frequency, rate or extent of macroautophagy.
Identifier: GO:0016241
Synonyms: regulation of starvation-induced autophagy
Parent terms: is a regulation of autophagy
Regulates: regulates macroautophagy
Child terms with annotated genes: positive regulation of macroautophagy (60); negative regulation of macroautophagy (21); regulation of reticulophagy (2); regulation of autophagosome maturation (12); regulation of mitophagy (28); regulation of xenophagy (4); regulation of lipophagy (2); regulation of aggrephagy (6)
Aspect: biological process
Evidence codes: IBA biological aspect of ancestor; IEA electronic annotation; ISS sequence or structural similarity

Genes annotated directly (3):
- UBQLN1 (ubiquilin 1): involved in, IBA
- UBQLN2 (ubiquilin 2): involved in, IBA; IEA
- PRKAA2 (protein kinase AMP-activated catalytic subunit alpha 2): involved in, ISS; IEA

Genes annotated directly: involved in, IEA (11):
- GBA1 (glucosylceramidase beta 1)
- ULK1 (unc-51 like autophagy activating kinase 1)
- HDAC6 (histone deacetylase 6)
- PIK3C3 (phosphatidylinositol 3-kinase catalytic subunit type 3)
- PSMD14 (proteasome 26S subunit, non-ATPase 14)
- BECN1 (beclin 1)
- MTMR8 (myotubularin related protein 8)
- TSC2 (TSC complex subunit 2)
- PIK3R4 (phosphoinositide-3-kinase regulatory subunit 4)
- ATG14 (autophagy related 14)
- ATP13A2 (ATPase cation transporting 13A2)

Further genes annotated to more specific terms (88):
TBK1, ATG5, SLC25A5, PAFAH1B2, NRBP2, PARL, HK2, HTT, ELAPOR1, SESN2, FKBP8, TSPO, TRIM32, PIP4K2A, ATM, GDF1, IL4, HTRA2, CLN3, SH3GLB1, NUPR1, PIP4K2C, ADRB2, MTM1, UBQLN4,
TOMM7, LRRK2, SNX4, RAB3GAP1, DDRGK1, MTOR, LZTS1, CALCOCO2, ATP5IF1, FYCO1, SREBF1, ATG2A, SLC25A4, CTTN, STING1, EIF2AK1, WDR45, VPS13C, PHF23, PPTC7, OPTN, USP33, BNIP3L, LRSAM1, SESN1,
RAB3GAP2, UFL1, SMCR8, TECPR1, GSK3A, FEZ1, CLEC16A, PIP4K2B, PINK1, WAC, BAG3, SESN3, SNX30, USP36, WDR24, RUFY4, HSPB8, RNF31, FBXW7, DELE1, TRIM13, CHEK2, SNX18, WIPI1, AMBRA1,
FEZ2, SNX7, CDC37, RALB, TBC1D25, TMEM39A, ZDHHC19, UBE2A, SUPT5H, FGD4, USP30, KAT5, MUL1
